Organism: Homo sapiens
Source: DisGeNET, curated associations
Class: Neoplastic Process

Associated genes (616):
AR, CTNNB1, IGF1, NKX3-1, PTEN, BRCA2, CCND1, MSMB, SRD5A1, TGFBR2, APC, RXRA, EGFR, KRAS, AKT1, KLK3, BCL2, BRCA1, CAV1, CDH1, CDKN1B, CLU, KLF6, EGF, EGR1,
ERBB2, ERG, ESR2, EZH2, FOLH1, GSTP1, HIF1A, IGFBP3, IL6, CXCL8, MMP9, MYC, PTGS2, RNASEL, CXCL12, SRD5A2, STAT3, TGFB1, TMPRSS2, TP53, VDR, VEGFA, ZBED1, AMACR, ELAC2,
ETV1, PTHLH, CDKN1A, ESR1, PIK3CA, TERT, PSCA, HOXB13, CYP1A1, HPN, MME, MSR1, PIK3CB, SOD2, UGT2B17, TNFSF10, GDF15, CHEK2, CYP1B1, GRPR, GSTM1, ITGB3, KLK2, MXI1, PIK3CD,
PLAU, BAD, CYP17A1, ERBB3, FOXO1, MET, NOS3, VIM, EAF2, PARP1, BIRC5, CALCA, CYP19A1, FGF2, GSK3B, GSTT1, ICAM1, MIF, MTHFR, ST14, SPOP, SIRT1, EHF, NAT2, ANXA1,
ZFHX3, BGLAP, BMP7, CYP3A5, ETV4, FGFR4, FHIT, FOXA1, LEP, MDM2, SERPINF1, PIK3R1, PLAUR, MAPK3, RLN2, HNF1B, UGT2B15, ADAM9, NDRG1, KLK5, SLC39A1, DAB2IP, IL27, MIR21, NAT1,
ALOX5, ATM, BAX, BRAF, CCND2, CYP3A4, NQO1, LPAR1, ETV5, GCNT1, IGF2R, IGFBP7, IL2, IRS1, JAK1, STMN1, MLH1, MT2A, MUC4, SERPINE1, PODXL, PON1, PPP2R2A, RB1, SELENOP,
SLC22A3, SOX2, SPINK1, TGFA, TIMP4, TLR4, TPD52, UMPS, EZR, VIP, XRCC1, EIF3H, TNFRSF10A, NRP1, CYP7B1, ABCC4, TLR6, VAV3, AGR2, LZTS1, PAK6, PALB2, CREB3L4, ABR, ADRB2,
AHR, ARG2, ATF3, ATR, AZGP1, B2M, BMPR1B, BNIP3, DDR1, CALR, CASP9, CD9, CDH13, CLDN7, CREBBP, CST6, CYP2C19, DAG1, ACE, GADD45A, DNMT1, DNMT3B, ERCC2, ERF, FGF10,
GHR, GJA1, NR3C1, GSTA1, HNRNPH1, HRAS, HSD3B1, HSD3B2, ID3, IL1RN, IL10, IL16, IL18, INS, ITPR1, JUP, LAMC1, LPL, LRP2, MAP3K1, MPO, MSH3, NGFR, OGG1, PAWR,
PDHA1, PML, PPARA, PRKACB, PRKCZ, EIF2AK2, PRNP, CX3CL1, SLC5A5, SPOCK1, SULT1E1, SULT1A1, PRDX2, TMF1, TPT1, HSP90B1, TYMS, ZBTB16, NCOA3, UXT, PPFIBP2, USO1, AKR1C3, NCOA1, ALDH1A2,
CPNE3, BCAR1, GREB1, MED12, NCOA2, CTCF, ADAM28, IL24, BRD4, SSBP2, TMEFF2, GNMT, EFEMP2, DCXR, POLK, PDP1, IL17RD, TET2, ADI1, PARD3, CYP3A43, STEAP4, PCDH11Y, IL17RC, RFX6,
MIR106A, KLKP1, SCHLAP1, SERPINA3, ABO, ACHE, ALAD, ALOX12B, ANXA3, ANXA4, AOX1, APEX1, FASLG, ATP7B, ZFP36L2, CAPNS1, CAV2, RUNX1, CBR1, CCNH, CDC27, CDH12, CENPF, CHD1, CHD3,
TPP1, CNN3, COL5A1, COL15A1, COMT, SLC31A1, CLDN3, CRYAB, CSRP1, CST1, CTBP2, CTSB, CTSD, CYP2A6, CYP2C18, CYP2E1, CYP11B2, DEFB1, DNASE1L2, EHHADH, EMP1, EMP3, EPHX1, ETV3, EWSR1,
ACSL4, FBLN1, FOXC1, GALNT3, GGT1, GNG5, GOLGA4, GPX3, GRB7, PDIA3, GSTM3, HBG1, HBG2, HMGB2, HMOX1, FOXA3, HOXB9, HOXD3, HPGD, HSD17B1, HSD17B3, HSPA1A, HSP90AB1, IDH1, IGFBP6,
IL6ST, JAK2, LAMB2, LDHB, LIFR, EPCAM, M6PR, MBD1, MC2R, KMT2A, MMP13, MTAP, MYCL, NAGLU, NBN, NFE2L2, NFIC, CNOT3, NPPA, NPR3, NUCB2, P4HB, PAX6, PCDH8, PDE4D,
SLC26A4, PDZK1, PENK, PGAM2, SERPINB10, PIK3R2, PITX3, PMS1, PRRX1, PPL, PPP3CA, PRKDC, DNAJC3, PRSS8, PTPRC, PTPRK, PVR, NECTIN2, RAD23B, RAG1, ARID4A, RNASE4, ROBO1, ROBO2, RPL10,
RPL11, RPL12, RPN2, RPS19, RRAS, VPS52, ACSM3, ITSN1, SHBG, SLC4A2, SLC7A1, SLC12A2, SMARCA1, SSR2, SSX2, AURKA, SULT2B1, SULT2A1, SURF4, MAP3K7, TAP1, TBXAS1, TBX3, TCN2, TCP1,
TERC, TLR5, TMOD1, TMSB4X, TOP2A, TPBG, TPD52L1, TRAF1, TST, U2AF1, UCP3, UCK2, KDM6A, VCP, WNT10B, XPO1, ZIC2, ZFAND5, BRPF1, USP7, ARHGEF5, KAT6A, KMT2D, AAAS, ARID1A,
BAP1, H2BC8, H4C8, MAD1L1, CUL3, NDST2, BCAS1, DEGS1, EIF3A, B4GALT4, MBTPS1, MATN4, CREG1, MBD2, CLDN9, ZMYM3, GRHPR, GSTO1, ONECUT2, LITAF, EI24, NCOR1, HERPUD1, KEAP1, SETDB1,
REC8, HDAC6, TOM1L1, PDZK1IP1, PATJ, CDK2AP2, SPON2, OLFM1, MYBBP1A, FBLN5, TXNRD2, IVNS1ABP, CAMKK2, CELF2, STARD10, WASF3, PGRMC1, RALBP1, KDELR1, STARD3, CBX1, SERINC3, ERP29, SPINK5, ADAMTS8,
BAZ2A, PKP3, AKAP13, LMTK2, DHX30, SPEN, ZNF292, ERP44, FAF2, ARL6IP1, JMJD6, PDS5A, RPRD2, MGA, EHBP1, JADE2, AHCYL2, SF3B1, SDF2L1, CIZ1, CLIC4, SENP6, ZBTB20, PHGDH, LCE2B,
PLEK2, TJP3, TNFRSF21, DHDH, KLF15, SETD2, THYN1, PSMC3IP, NOX3, COL5A3, ITSN2, CRYL1, RLIM, IRAK4, PIGP, WAC, ZBTB7A, PTRH2, RASD1, CDK12, LRP1B, RAB4B, WNT4, HAO1, DNAJC10,
CCHCR1, TRPM4, SAMD9, RNF43, CASZ1, NOL8, RNF31, APPL2, ATAD3A, RFK, TBC1D2, STAB2, NAGK, CHD7, RNF130, DCAF6, SELENOS, ASH1L, DIABLO, TCEAL7, SMARCAD1, NIPAL3, USP28, KMT2C, ENPP5,
ALOXE3, LDAH, ABCG5, SIL1, NDST4, HMGN5, EPS8L3, TBL1XR1, MYH14, GSTCD, CD276, CLPTM1L, TXNDC5, GUCD1, CHD6, ACRBP, ZNF160, MACIR, INTS4, FBXO44, CHST14, TIRAP, FOXP4, ANTXR2, PAQR4,
SPATA18, NCOA7, ASZ1, TAF1L, SESN3, PYHIN1, IGSF5, ARID2, UNC13D, JAZF1, NEAT1, TTC9C, RGMB, GSTK1, SP5, PCAT1

Disease: Prostatic Neoplasms
UMLS: C0033578
